# Charcot-Marie-Tooth disease type 4C

Organism: Mus musculus
Source: Alliance of Genome Resources disease annotations
Evidence codes: IEA electronic annotation; TAS traceable author statement

A Charcot-Marie-Tooth disease type 4 that has material basis in homozygous or compound heterozygous mutation in the SH3TC2 gene.

Associated genes (1):
- Sh3tc2 (SH3 domain and tetratricopeptide repeats 2): implicated, TAS (Sh3tc2<tm1.1Rchr>) PMID:19805030 | implicated via orthology, IEA based on SH3TC2 (Hsa)

Identifier: DOID:0110183
Synonyms: Charcot-Marie-Tooth disease, demyelinating, autosomal recessive, type 4C; Charcot-Marie-Tooth disease, demyelinating, type 4C; Charcot-Marie-Tooth Neuropathy, type 4C; CMT 4C; CMT4C
Parent terms: is a Charcot-Marie-Tooth disease type 4; is a autosomal recessive disease
